absent frontonasal prominence
Mus musculus, Mouse Genome Informatics, Mammalian Phenotype annotations of single-gene genotypes

absence of the unpaired embryonic prominence that is formed by the tissues surrounding the forebrain vesicle and develops into the forehead and bridge of the nose/snout

Identifier: MP:0012178
Synonyms: absent forebrain process; absent forebrain prominence; absent frontonasal mass; absent frontonasal process
Parent terms: is a abnormal frontonasal prominence morphology

Genes whose perturbation gives this phenotype (2):
- Hesx1 (homeobox gene expressed in ES cells): Hesx1<tm3Jpmb>/Hesx1<tm3Jpmb> PMID:19093031
- Dkk1 (dickkopf WNT signaling pathway inhibitor 1): Dkk1<tm1Lmgd>/Dkk1<tm1Lmgd> PMID:11702953
